# ZNF525 (zinc finger protein 525)

Organism: Homo sapiens
Source: ChEA3 tissue library, fibroblast
Content: genes co-expressed with the factor in samples of this tissue

Co-expressed genes (300):
CECR2, FAM169A, FHIP1A, TRIM71, SEMA6A, NANOG, RP11-255H23.2, LIN28A, MDN1, ZNF121, SALL4, ADGRV1, P2RY1, TET1, CXADR, PPP1R16B, JARID2, ZNF850, CCDC88C, WNK3, BEND4, CORO2A, CCDC141, GRID2, GCNT2,
LIN28B, PRKCQ, TC2N, PIM2, ZNF732, F11R, VASH2, IGF2BP1, CRIPTO, USP44, TUNAR, ACVR2B, ESRP1, JADE1, SALL2, TUBB2B, AASS, KLKB1, BNIP3P9, IL17RD, VWDE, N4BP3, STRBP, AQP4, ZFP42,
ADD2, ARFGEF3, USP28, GRK3, CRIP3, ENTREP1, L1TD1, DCP2, JMJD1C, KDM6A, TRDN, RP5-862P8.2, LCK, SINHCAF, PLA2G3, SNRPN, SEPHS1, RP11-168P6.2, GABRB3, ZNF678, FZD3, FGF19, MYCN, RESF1, PRKX,
ZNF90, KDF1, TRIM24, RAB11FIP4, AIF1L, STK26, IQGAP2, PREX2, KIF21B, CACNA1B, DNMT3B, SET, POU2F1, RP11-313J2.1, SORL1, COBL, TMEM125, CGNL1, N4BP2, ZNF204P, PHC1, PIF1, RBM47, CBLC, H1-3,
PALD1, AP1M2, MED12L, ARID3B, FGFR2, RCC2, TEX15, CAMKV, CTD-2561J22.2, GLDC, ADCY2, IGSF21, ZNF714, RIMS4, ALMS1, RYR2, PPM1B, DENND1C, SYNE2, TTC9, MAL2, CBX2, HMGCR, CD24, USP9X,
LRATD2, FHDC1, HOOK1, EPHA1, KCNG3, RIMS3, KLHL23, CALB1, MTRNR2L11, PROKR1, HSP90AB1, ANAPC1, PHLPP1, VRTN, GPRIN2, TDRP, LRBA, CCNB1IP1, NLN, RAB19, GRB7, TAFA4, PAWR, PAIP2B, AFDN,
HELLS, KIRREL2, RPS6KA1, EPB41L4B, PLEKHH1, MAP3K9, ZNF462, HTR7, GLS2, CHD7, PPP1R3B, PKIB, GALNT17, LIG3, CCND2, SACK1F, G3BP1, NLRP2, RPL39L, PROM1, ZNF398, POLR3G, ANKRD18CP, MYO5C, KCNK5,
TERF1, NUP205, KDM1A, ZNF43, SP4, FNBP1L, PRSS45P, RP11-554D14.2, SLC7A3, KLHDC7A, NR6A1, PSIP1, PHF21B, PCDHAC1, CDH3, TAF4B, ATCAY, PDZD4, FGFR4, EPB41, ZNF93, PDE7A, KNOP1, HMGB3, SYT6,
SOX13, PNMA3, PLEKHG4B, MAP7, PAK1, ZNF107, ZNF730, LLGL2, TCP11X1, NKAIN1, IGF2BP3, MBTD1, TMEM151B, TENT5B, PANK3, JPH1, INPP5F, PPM1H, NANOGP8, PCSK9, SCG3, ZNF724, QTRT1P1, TICRR, LRRC8B,
ZNF738, PIK3C2A, H2BC14, DPPA2, GRIP1, CHST4, AGTPBP1, RASL11B, RP11-520B13.8, PCDH11X, PRDM14, NPM1, NUP155, NKX1-2, RP11-510M2.4, ACACA, MSH2, PCDHA11, ZNF826P, DUSP16, ZNF681, C13orf42, MROH3P, ZNF92, ARHGAP8,
UNC13A, PTBP3, HSPD1, NSUN7, LRP8, CNMD, WDHD1, WSCD1, AK4, HTR2C, ZNF695, RCOR2, ELAVL2, ARHGAP19, SPINT1, CBS, NSD1, NELL2, ZNF483, PLCH1, CARD11, CRYGEP, EPCAM, ORC1, ZBTB44,
NBEAL2, LRRN1, RAB17, MFSD6L, ATF7IP, PTPN6, HOMER1, PROK2, CDCA7L, SALL3, GABRQ, BRWD3, ZSCAN2, RP11-78F17.3, MYSM1, LARS1, CYYR1, ARL5B, PLP1, SMARCC1, RBM46, CLDN7, RBM27, CALN1, DGKK
